# regulation of plasma membrane repair

Organism: Bos taurus
Source: Gene Ontology annotations
Aspect: biological process
Evidence codes: IEA electronic annotation

Any process that modulates the frequency, rate or extent of plasma membrane repair.

Genes annotated directly (1):
- MYH9 (myosin heavy chain 9): involved in, IEA

Identifier: GO:1905684
Parent terms: is a regulation of plasma membrane organization
Regulates: regulates plasma membrane repair
